Phenotype: Halitosis
Organism: Homo sapiens
Source: Human Phenotype Ontology gene annotations
Noticeably unpleasant odors exhaled in breathing.
Identifier: HP:0100812
Synonyms: Bad breath; Foetor ex ore
Parent terms: is a Constitutional symptom; is a Abnormal oral physiology

Genes with this phenotype in their diseases (6):
- CFTR (CF transmembrane conductance regulator): Idiopathic bronchiectasis (ORPHA:60033, occasional)
- MAT1A (methionine adenosyltransferase 1A): methionine adenosyltransferase deficiency (OMIM:250850)
- SCNN1A (sodium channel epithelial 1 subunit alpha): Idiopathic bronchiectasis (ORPHA:60033, occasional)
- SCNN1B (sodium channel epithelial 1 subunit beta): Idiopathic bronchiectasis (ORPHA:60033, occasional)
- SCNN1G (sodium channel epithelial 1 subunit gamma): Idiopathic bronchiectasis (ORPHA:60033, occasional)
- SELENBP1 (selenium binding protein 1): extraoral halitosis due to methanethiol oxidase deficiency (OMIM:618148, 4/4)
